microRNA set: GO0032456 endocytic recycling
Species: Homo sapiens
Database: miEAA, miRWalk GO mature

microRNAs (18):
- hsa-miR-10a-5p
- hsa-let-7b-5p
- hsa-miR-7-5p
- hsa-miR-192-5p
- hsa-miR-103a-3p
- hsa-miR-26b-5p
- hsa-miR-100-5p
- hsa-miR-27a-3p
- hsa-miR-197-3p
- hsa-miR-124-3p
- hsa-miR-215-5p
- hsa-miR-484
- hsa-miR-615-3p
- hsa-miR-155-5p
- hsa-miR-335-5p
- hsa-miR-125a-5p
- hsa-miR-26a-5p
- hsa-miR-34a-5p
